myofilament
Homo sapiens, Harmonizome dataset GO Cellular Component Annotations 2015

Any of the smallest contractile units of a myofibril (striated muscle fiber). (Gene Ontology, GO_0036379)

Link: http://amigo.geneontology.org/amigo/term/GO:0036379
Set type: cellular component

Genes (13):
TMOD1, LMOD3, LMOD2, LMOD1, TMOD2, MYBPC3, TNNT2, TRIM32, TMOD4, TMOD3, FHOD3, ACTA1, MYOM1
